19204596-Table3
Homo sapiens, Harmonizome dataset GeneSigDB Published Gene Signatures

Study: PMID:19204596
Link: http://genesigdb.org/genesigdb/signaturedetail.jsp?signatureId=19204596-Table3
Set type: PubMedID
Association: gene-PubMedID associations by PubMedID of publication reporting gene signature
Measurement: association by data aggregation

Genes (156):
SSPN, PTPRO, SULT1C2, REV1, CHI3L1, SLC4A7, SERPINB8, TJP3, MSRA, TCF4, KCNIP3, REEP2, UCHL3, AIP, ARSF, PRR5, ARPP19, EIF3J, PTPN4, SOX12, CD1A, CDSN, ARMCX1, SIRT6, EPAS1,
CYP3A7, ACSL6, CAST, LDHB, GZMM, ARHGAP45, TGFBI, LDB2, INO80E, PF4, CD8A, ATP6V0A2, FLT4, MTX1, ESM1, TCF21, PCDH12, NDUFB2, STAC, NEK1, UQCRB, RORA, CSF2RA, AGRN, ZDHHC2,
ADAM3A, NOVA1, MTRR, SGPL1, ARHGAP6, MDH1, TEK, SYP, LIFR, SLC15A3, KCNMB3, GOT1, CYB5D2, PTBP3, BCKDHB, SPRR1A, SH2D2A, CFAP45, PER3, MAG, ENPEP, NEDD1, TBC1D22A, GPX3, BEST1,
DNAJA2, FXN, TGFBR2, GRB7, ASMTL, GBX2, APLN, TRPS1, LMO4, CSDE1, RHNO1, MSR1, KRR1, CLEC3B, SLC16A7, MTREX, PLEKHG6, CMC4, GAS2, LPAR6, ZSCAN26, NBEA, PDCD5, ME1, ATP5PB,
NDUFB8, PALM2AKAP2, LMO7, CBR3, HOXD8, SCFD1, COL11A2, PMS2, JPH3, EFNB2, DLAT, RARRES1, GPR34, ITSN2, CCL22, ACKR4, SDHB, S100A2, NRF1, SDF4, CLTB, AMY1C, PTS, ALOX15B, SOS2,
GALE, PPP1R12A, PEX12, VEGFD, CDK11A, PLA2R1, SLC6A12, CDK2, AIFM1, BPGM, HUNK, MYL12A, CALCR, ATF1, UTRN, WDR45, NDUFB3, CYP4B1, NUP155, RAPGEF5, APOBEC1, KLK11, PTPRE, FSTL3, CCL26,
MED22, PRKG1, SCHIP1, CNGB1, VSIG2, CAPN15
